Enoxolone
Homo sapiens, Enrichr library IDG Drug Targets 2022

Set type: protein targets of a drug or compound
Resource: https://drugcentral.org/

Genes (13):
AKR1B10, ALOX5, CES1, CES2, GLO1, HMGB1, HSD11B1, HSD11B2, PRKCH, PTPN1, PTPN11, PTPN6, PYGM
